Phenotype: posterior body uncoordinated
Species: Caenorhabditis elegans
Database: WormBase phenotype annotations
Description: The movement of the posterior part of the worm is not coordinated with the rest of the body.
Identifier: WBPhenotype:0000796
Parent terms: is a posterior body behavior variant

Genes whose perturbation gives this phenotype (2):
- mau-4: (allele) WB:WBVar00241249
- vab-8 (Kinesin-like protein vab-8): (allele) WB:WBVar00143682
